microRNA set: phosphatidylinositol metabolic process
Species: Mus musculus
Database: miEAA, miRPathDB GO Biological process mature

microRNAs (2):
- mmu-miR-3113-5p
- mmu-miR-687
